# Hypoparathyroidism, Primary

Organism: Homo sapiens
Source: Enrichr library Elsevier Pathway Collection
Set type: genes taking part in a curated pathway
Resource: http://www.transgene.ru/disease-pathways/

Genes (20):
E2F1, SP1, RAC1, MAP3K1, MAP2K2, MAP2K1, PIN1, MAPK3, GCM2, PLCB1, CREB1, PTH, MAPK1, KHSRP, HNRNPD, GNAQ, PTK2B, CASR, SRC, GATA3
